Organism: Saccharomyces cerevisiae
Source: TFLink, small- and large-scale evidence

Targets (9):
- DED1 (DEAD-box ATP-dependent RNA helicase DED1)
- INH1 (ATPase inhibitor)
- MCM1 (transcription factor MCM1)
- MET13 (methylenetetrahydrofolate reductase (NAD(P)H) MET13)
- MRM1 (Mrm1p)
- OCA5 (Oca5p)
- QCR6 (ubiquinol--cytochrome-c reductase subunit 6)
- TRX1 (thioredoxin TRX1)
- WSC4 (Wsc4p)

Transcription factor: SAE2 (ssDNA endodeoxyribonuclease SAE2)
